Organism: Mus musculus
Source: miEAA, miRWalk GO mature

microRNAs (13):
mmu-let-7b-5p, mmu-miR-124-3p, mmu-miR-146a-5p, mmu-miR-149-5p, mmu-miR-15a-5p, mmu-miR-17-5p, mmu-miR-181a-5p, mmu-miR-208a-3p, mmu-miR-223-3p, mmu-miR-24-3p, mmu-miR-297a-5p, mmu-miR-30e-5p, mmu-miR-340-5p

microRNA set: GO0001104 rna polymerase ii transcription cofactor activity
